# Deafness, Congenital Heart Defects, and Posterior Embryotoxon

Organism: Homo sapiens
Source: Rat Genome Database disease ontology annotations
Evidence codes: IAGP association of genotype and phenotype

Genes annotated directly (1):
- JAG1 (jagged canonical Notch ligand 1): IAGP from OMIM; IAGP from ClinVar PMID:10220506; IAGP from ClinVar PMID:11139247; 5 more

Identifier: DOID:9008743
Synonyms: DCHE
Parent terms: is a congenital heart disease; is a Hearing Loss
